Set: 1-UFT protocol
Species: Homo sapiens
Database: Harmonizome dataset CTD Gene-Chemical Interactions
Link: http://ctdbase.org/detail.go?type=chem&acc=C031903
Set type: chemical
Association: gene-chemical associations by manual literature curation
Measurement: association by literature curation

Genes (41):
ACAA1, AGA, AGR2, AKR1B1, AKR1C3, AXL, CCN1, CLDN3, DPYD, DSE, EPS8, ERBB3, FHL1, FUCA1, GALNT2, HDGFL3, HRAS, HTATSF1, IL17RB, JUND, LAMP2, LGALS4, MRE11, MYB, PKP2,
PLCE1, PRKACB, PTPN13, PYGB, RAB31, RAB40B, RRAS2, SEC14L1, SEC22B, SH3BGRL, SMAD5, SMARCA1, TEAD1, TFF1, TRIM44, UBA2
